Disease: SADDAN
Species: Caenorhabditis elegans
Database: Alliance of Genome Resources disease annotations
Description: A syndrome characterized by severe achondroplasia, developmental delay and acanthosis nigricans that has material basis in heterozygous mutation in the FGFR3 gene on chromosome 4p16.
Identifier: DOID:0111158
Synonyms: SADDAN dysplasia; SADDAN dysplasias; severe achondroplasia with developmental delay and acanthosis nigricans
Parent terms: is a autosomal dominant disease; is a syndrome; is a achondroplasia
Evidence codes: IEA electronic annotation

Associated genes (1):
- egl-15 (Myoblast growth factor receptor egl-15;receptor protein-tyrosine kinase): implicated via orthology, IEA based on FGFR3 (Hsa)
